Relations of Homo sapiens AQP2 in curated interaction databases, through Pathway Commons

AQP2 interacts with ACTB (BioGRID) [PMID 28931009]; BCAP31 (BioGRID) [PMID 28931009]; C4orf3 (BioGRID) [PMID 28931009]; CCDC167 (BioGRID) [PMID 28931009]; CDIPT (IntAct/BioGRID) [PMID 32296183]; CERT1 (BioGRID) [PMID 28931009]; CLCA4 (BioGRID) [PMID 32296183]; CLDN7 (BioGRID) [PMID 28931009]; CREB3 (IntAct/BioGRID) [PMID 25910212]; CREB3L1 (IntAct/BioGRID) [PMID 32296183]; CTSA (BioGRID) [PMID 32296183]; CXCL16 (BioGRID) [PMID 32296183]; EEF1A1 (BioGRID) [PMID 28931009]; EFNA5 (IntAct/BioGRID) [PMID 32296183]; ELL2 (BioGRID) [PMID 28931009]; ERG28 (IntAct/BioGRID) [PMID 28931009, 32296183]; ERGIC3 (IntAct/BioGRID) [PMID 32296183]; ERMP1 (IntAct/BioGRID) [PMID 32296183]; FAM209A (IntAct/BioGRID) [PMID 32296183]; FAM3C (IntAct) [PMID 32296183]; GPAA1 (BioGRID) [PMID 28931009]; GPX8 (IntAct/BioGRID) [PMID 32296183]; HSPA4 (BioGRID) [PMID 29242247]; HSPA8 (BioGRID) [PMID 29242247]; IER3 (BioGRID) [PMID 28931009].
AQP2 interacts with IGFBP5 (IntAct/BioGRID) [PMID 32296183]; INSIG2 (IntAct/BioGRID) [PMID 32296183]; LEUTX (IntAct/BioGRID) [PMID 32296183]; LHFPL5 (IntAct/BioGRID) [PMID 32296183]; MRM1 (IntAct/BioGRID) [PMID 32296183]; MS4A13 (IntAct/BioGRID) [PMID 32296183]; MUC1 (IntAct/BioGRID) [PMID 32296183]; NDFIP2 (BioGRID) [PMID 28931009]; NEDD4 (BioGRID) [PMID 28931009]; NRM (IntAct) [PMID 32296183]; OLFM4 (IntAct/BioGRID) [PMID 32296183]; OR10AG1 (IntAct/BioGRID) [PMID 32296183]; PANX1 (IntAct/BioGRID) [PMID 32296183]; PDZK1IP1 (IntAct/BioGRID) [PMID 32296183]; PLP2 (BioGRID) [PMID 28931009]; PMP22 (IntAct) [PMID 32296183]; PNLIPRP1 (IntAct/BioGRID) [PMID 32296183]; RTP2 (IntAct/BioGRID) [PMID 32296183]; SIPA1 (BIND) [PMID 16142231]; SLC26A6 (IntAct/BioGRID) [PMID 32296183]; SLC30A2 (IntAct/BioGRID) [PMID 32296183]; SLC38A7 (IntAct/BioGRID) [PMID 32296183]; SLC5A2 (BioGRID) [PMID 28931009]; SNAP47 (IntAct/BioGRID) [PMID 32296183]; SNX5 (BioGRID) [PMID 28931009].
AQP2 interacts with SPCS1 (BioGRID) [PMID 28931009]; SSR3 (BioGRID) [PMID 28931009]; STUB1 (BioGRID) [PMID 29242247]; STX8 (BioGRID) [PMID 28931009]; SUPT20H (BioGRID) [PMID 28931009]; TM9SF2 (BioGRID) [PMID 28931009]; TMEM109 (IntAct/BioGRID) [PMID 32296183]; TMEM218 (IntAct/BioGRID) [PMID 32296183]; TMEM230 (BioGRID) [PMID 28931009]; TMEM236 (IntAct/BioGRID) [PMID 32296183]; TMEM60 (IntAct/BioGRID) [PMID 32296183]; TMEM86A (IntAct/BioGRID) [PMID 32296183]; TMEM97 (IntAct/BioGRID) [PMID 32296183]; TRARG1 (BioGRID) [PMID 32296183]; UBE2J1 (BioGRID) [PMID 28931009]; VAPB (BioGRID) [PMID 28931009]; YIPF6 (IntAct/BioGRID) [PMID 32296183].